Organism: Homo sapiens
Source: ChEA3 tissue library, breast
Content: genes co-expressed with the factor in samples of this tissue

Co-expressed genes (300):
CICP27 CDH15 RP11-566K19.12 CUX2P1 CNDP1 HSH2D OR4R2P SEPTIN14P19 CTAGE16P PRSS27 AC062022.1 RP11-70K10.2 RP11-156F23.2 FAM166AP6 FXYD6P3 IGLV3-2 OR2J1 ZNF402P AC018442.1 RP11-185H22.1 INSL3 CYCSP23 OR1E2 RP11-307N16.7 CTD-2342I9.1
EEF1GP3 AC096582.8 IGLVV-66 CSDC2 SIGLEC31P RP11-402L1.12 CICP20 RP1-249C1.1 RP11-155N3.4 CTB-23I7.3 AC011998.2 GS1-541M1.2 UGT1A11P CHST13 UBTFL7 SLC20A1P2 CICP1 SLC5A10 AC073135.8 CICP6 AC114755.3 RPSAP67 NDUFB4P9 GMCL2 IGKV1OR2-11
IGKV1OR2-9 PHB1P20 SLC17A6 OR6K5P RP1-172N19.1 FABP5P6 RP11-758M4.3 ADAD1P2 RP11-81M19.3 RP6-166C19.22 TRPC6P1 RP5-1046G13.2 B3GALNT1P1 RP5-859I17.3 RP11-513D4.1 TIMM9P3 FAM90A16 RP13-77O11.11 OR4R1P TSGA13 AMHR2 BMP10 MTND3P2 RP11-505K1.1 RP6-149D17.1
NBPF7P RP1-263J7.2 SF3A3P2 AC004129.7 RP3-344J20.3 IGLVIV-66-1 AC009238.6 CR769776.3 SLC9B1P3 RP4-555N2.4 IMP3P2 RPL12P14 CTD-2108O9.4 PHB1P7 RP1-321E8.4 CDC50CP MRPS16P1 RP11-510P12.1 OR2L9P RP11-222O23.1 SRGNP1 AMD1P4 RP11-386I23.1 RP11-529A4.7 RP11-790J24.2
KCNB2 RP11-347C12.3 MTHFD2P5 EXD3 RPL35AP32 WBP2P1 AC006390.4 FAM3B PRAMEF35P RP11-592H6.3 CLBA1 LYPD6B RP11-231E6.3 RP11-313C15.2 ANKK1 RP3-382I10.3 FAM74A4 RP5-905H7.10 TPTE2P6 TMCC1P1 RP11-583F24.7 OR4T1P SRPK2P1 ADH5P2 RP11-265D19.8
CTD-2022H16.1 RP11-403I13.10 PAPLN AC092718.1 RPL7P49 MAP2K6 AC005730.2 ABCD1P3 IL25 OR4D10 SLC20A1P3 SCG5 CLDN34 ODF4 DTNBP1 CTBP2P7 HOMER2P2 RP11-674E16.1 LYPLA2P3 AC005178.1 RP11-766F14.2 AP000867.14 NOL4 RP11-704M14.2 OR5K4
SSX8P PNLIPP1 OR7E29P KCNH3 RP11-723O4.6 AC005741.2 ATXN3L RP11-794C22.2 RP11-399F4.1 RP4-799G3.2 RP11-19J5.1 RP11-776A13.2 PDE6A IGHVII-43-1D ZNF157 SLC9B1P4 FABP5P1 HES5 PDCL2 ST13P16 RP11-325K19.3 RP13-228J13.9 RPL12P31 OR10Q1 RPL23AP52
PRAMEF30P BTF3P15 MROH2A RP11-466J24.1 RP11-528A4.3 KIRREL2 AC103563.2 CICP24 HSPA8P13 NEPNP CTSLP8 RP11-989E6.13 SPIB HCG9P5 PRPH2 SGK2 VDAC1P4 DIAPH1 OR7E99P CDRT15P2 AKAP17BP GKN2 IGBP1P4 CTD-2290C23.2 RP11-23J9.3
RAB28P1 AC079395.1 CH17-13I23.1 CTD-2060F24.1 FER1L6 DCDC2B NTAN1P3 CICP9 KLHL17 RP11-640N20.6 DNLZ ABI3 OR13Z2P FOXO1B TMEM132E TMEM82 SLC22A14 PNMA6B TEKT5 RPS27P20 KIFAP3 RP11-83M16.4 RP11-548K12.8 TAS2R38 RP11-401G5.1
ANKS4B MYCBPAP RP11-293B7.1 RPL9P5 OR2W2P IGHV3OR15-7 RP11-709A23.2 OOEP RP11-92C4.4 BCL2L12P1 RP11-553E24.1 SAXO2 ARF4P2 KRT18P18 TLCD2 RP3-407E4.3 KRT90P PSMC1P12 HMGN1P15 CTD-2651C21.3 TRIM51EP TNNI3 YBX1P5 RP11-632K21.6 OR13A1
SLC68A1 PDE1B MYL6P1 BCL2L15 RPL35AP30 EXTL3 IL36A CCL23 WNT9B ARHGAP23P1 CD163L1 KCNK5 LRRC27 CSF2RA CYP4F12 KRT19P2 OR5D15P RP11-529A4.12 RP11-152C15.1 RP11-480I12.9 APOC4 LGALS9B RP11-114H24.2 TMEM132C BATF3
ZNF320 OR5H4P RP11-411B10.4 RP1-57E3.1 BCAR1P1 RP11-440D17.1 RPS12P24 FRG2KP RPL30P11 RP11-796L2.1 ABCD1P5 BOLA3P4 RPL12P32 KRT19P4 CDRT15L2 UGT1A12P SPDYE14 XXBAC-B476C20.11 KAAG1 RP11-20D14.4 RPP14 ATP5MGP7 MAGIX LRRTM1 RP11-179H18.5

Transcription factor: KIN (Kin17 DNA and RNA binding protein)
